ivermectin
Rattus norvegicus, DrugCentral

Targets (4):
- Atp1a1 (ATPase Na+/K+ transporting subunit alpha 1): pIC50 5.08; enzyme
- Atp2a1 (ATPase sarcoplasmic/endoplasmic reticulum Ca2+ transporting 1): pIC50 4.77; enzyme
- Atp2a2 (ATPase sarcoplasmic/endoplasmic reticulum Ca2+ transporting 2): pIC50 5.17; enzyme
- P2rx4 (purinergic receptor P2X 4): allosteric modulator; pEC50 6.6; unclassified
